Set: SLC4A10 human tf ARCHS4 coexpression
Species: Homo sapiens
Database: Enrichr library ARCHS4 TFs Coexp
Set type: genes whose expression correlates most with the named gene across public RNA-seq samples
Resource: http://amp.pharm.mssm.edu/archs4

Genes (299):
CPLX2, SCN8A, NAP1L5, CCDC85A, KIAA0513, ZNF365, NPTN, BRSK1, RCAN2, KIAA1549L, STXBP1, SCG3, KCNT1, SYT16, LDLRAD4, SYT7, GAS7, NDFIP1, CALM3, STXBP5L, C1QL3, PACSIN1, KCNJ4, CHN1, KCNJ9,
LONRF2, B3GAT1, GABRA4, SVOP, PCP4, KCNH1, TMEM151B, MAP1A, TSPAN7, PPP2R2C, YWHAG, ELMOD1, C11orf87, CABP1, SCN1A, KCTD16, GABBR2, PHYHIP, RTN3, SLC12A5, ADAM11, BSN, CTXN3, VAMP2, PRKCE,
SYN2, MAPK8IP2, CLVS2, CPE, TCEAL6, FAM163B, ADGRB3, ATP1A3, PGBD5, ACSL6, MAP2, SCN2B, KCNS2, RP5-1187M17.10, SH3GL2, DNM1, KCNMA1, HTR5A, APBA1, RAPGEF4, MTURN, NCDN, LGI3, LRP1B, SYNJ1,
NAPB, ATP9A, PNMA8B, SEPTIN3, SCAMP5, CA10, SERINC1, PCLO, SNPH, PJA2, GPR158, GRIA2, SERPINI1, NTRK3, RIMS3, GRM5, ACVR1C, PPP3R1, ADCY1, PSD, FGF12, GNAO1, MRTFB, KCNS1, LANCL1,
SYNPR, DLG4, CREG2, SCN3B, UNC5A, CAMK2B, JPH4, PTPRN2, NPTXR, NALCN, NGEF, SYN1, HCN1, PLPPR4, MYT1L, PNMA8A, HPCAL4, IQSEC3, KRT222, ZNF483, CDKL5, TMOD2, AK5, GPRASP1, DNM3,
PNMA2, CADM2, KIF1A, KIF5A, ATP2B3, CTNNA2, FAIM2, SAMD12, ARNT2, OLFM1, TMEM59L, DDN, NDRG4, CHD5, PEX5L, BMERB1, TTLL7, AJAP1, FAM171B, UNC13C, SLC6A17, GABRG2, VXN, PRKACB, SLC17A7,
CADM3, OPCML, VSNL1, YWHAH, PEG3, PREPL, ITPR1, PHF24, SYT11, KCNQ3, GABRG1, CEND1, CNTNAP1, MICU3, SYBU, GRIA3, PRKAR1B, CPLX1, PRNP, ATP8A1, PSD3, GLRB, STX1A, FRMPD4, SLC6A7,
UNC13A, FAM131B, RTN4, CLCN4, RBFOX1, RASGRF1, HPCA, CNKSR2, MYO5A, SLC2A13, GRIN1, CLSTN3, SLC8A1, GRM1, RGS7, KCNIP4, KIF3C, DCLK1, LRTM2, SPTBN4, THRA, NAP1L2, GABBR1, BTBD8, SYNGR1,
NRCAM, ENC1, ANK2, TMEM130, RAB3A, SULT4A1, KCNK1, RAPGEF5, RASGRF2, RAB6B, DLGAP1, RAB3C, SHC3, UNC80, DOCK3, DLG2, ST8SIA3, SCN2A, TUBB4A, SYT1, SLC22A17, CACNB4, CALM1, JPH3, SNAP25,
GABRD, RUNDC3A, SLC1A2, HS6ST3, CAMK2A, PCDHGC5, PPP3CA, KALRN, SPARCL1, KCNA1, CNTN1, NECAB1, PRKCG, NCAM2, SMIM43, SYP, DYNC1I1, IDS, SGIP1, KCNC2, KNDC1, LYNX1, SLC24A2, AGAP2, ANKS1B,
DPP6, GABRB3, ARHGEF9, TPPP, PPP2R2B, DGKB, MYRIP, KCND3, SLC8A2, STX1B, PLCB1, KCNAB1, RPH3A, AKAP11, KCNA2, MAPK10, KCNQ2, GABRA5, ASPNAT, LRRC7, GRIN2A, CACNG3, FRRS1L, CA11, ATRNL1,
NCS1, NMNAT2, DNAJC6, TRIM9, HSPA12A, DIRAS2, RGS7BP, GRIN2B, CAMK2N1, CCK, ALDOC, CLIP3, SV2A, PPFIA2, CORO2B, SNCB, TRIM2, CASKIN1, SV2B, ATP1B1, ATP2B2, ADAM22, SNAP91, CHRM1
